Hereditary systemic amyloidosis
Homo sapiens, DisGeNET, all sources

UMLS: C4081731
Class: Disease or Syndrome

Score below 0.1, mostly text-mined (10):
LYZ, TTR, B2M, NLRP3, APOA1, APOC3, FANCF, FGA, GFAP, USP9X
